GO term: nucleocytoplasmic carrier activity
Species: Xenopus laevis
Database: Gene Ontology annotations
Description: Binding to and carrying a cargo between the nucleus and the cytoplasm by moving along with the cargo. The cargo can be either a RNA or a protein.
Identifier: GO:0140142
Synonyms: nucleocytoplasmic importin/exportin activity
Parent terms: is a molecular carrier activity
Child terms with annotated genes: nuclear export signal receptor activity (9); nuclear import signal receptor activity (15)
Aspect: molecular function
Evidence codes: IEA electronic annotation

Genes annotated directly: enables, IEA (4):
- nup58.L (nucleoporin 58kDa L homeolog)
- brap.L (BRCA1 associated protein L homeolog)
- nup58.S (nucleoporin 58kDa S homeolog)
- brap.S (BRCA1 associated protein S homeolog)

Further genes annotated to more specific terms (24):
- ipo5.L (importin 5 L homeolog)
- ipo5.S (importin 5 S homeolog)
- kpna1.L (karyopherin alpha 1 L homeolog)
- kpna1.S (karyopherin alpha 1 S homeolog)
- kpna2.L (karyopherin alpha-2 subunit like L homeolog)
- kpna2.S (karyopherin alpha-2 subunit like S homeolog)
- kpna3.L (karyopherin alpha 3 (importin alpha 4) L homeolog)
- kpna3.S (karyopherin alpha 3 (importin alpha 4) S homeolog)
- kpna4.L (karyopherin alpha 4 (importin alpha 3) L homeolog)
- kpna4.S (karyopherin alpha 4 (importin alpha 3) S homeolog)
- kpna6.L (karyopherin alpha 6 (importin alpha 7) L homeolog)
- kpna6.S (karyopherin alpha 6 (importin alpha 7) S homeolog)
- kpna7.L (karyopherin alpha 7 (importin alpha 8) L homeolog)
- kpna7.S (karyopherin alpha 7 (importin alpha 8) S homeolog)
- snupn.L (snurportin 1 L homeolog)
- xpo1.L (exportin 1 L homeolog)
- xpo1.S (exportin 1 S homeolog)
- xpo4.L (exportin 4 L homeolog)
- xpo4.S (exportin 4 S homeolog)
- xpo5.S (exportin 5 S homeolog)
- xpo6.L (exportin 6 L homeolog)
- xpo6.S (exportin 6 S homeolog)
- xpo7.L (exportin 7 L homeolog)
- xpo7.S (exportin 7 S homeolog)
